# polycystic kidney disease 8

Organism: Caenorhabditis elegans
Source: Alliance of Genome Resources disease annotations
Evidence codes: IEA electronic annotation

An autosomal dominant polycystic kidney disease that is characterized by enlarged kidneys, arterial hypertension, and kidney failure and that has material basis in heterozygous mutation in the NEK8 gene on chromosome 17q11.

Associated genes (1):
- nekl-1 (non-specific serine/threonine protein kinase): implicated via orthology, IEA based on NEK8 (Hsa)

Identifier: DOID:0051081
Synonyms: PKD8
Parent terms: is a autosomal dominant polycystic kidney disease
